Transcription factor: Klf5 (Kruppel-like transcription factor 5)
Species: Mus musculus
Database: TFLink, small-scale evidence

Targets (13):
- Pdgfa (platelet derived growth factor, alpha): inferred by curator [TRRUST]; PMID 15098654, 29087512
- Nanog (Nanog homeobox): chromatin immunoprecipitation assay, inferred by curator [GTRD, ORegAnno, PAZAR, TRRUST]; PMID 18653541, 26578589, 18971253, 27924024, 29087512
- Serpine1 (serine (or cysteine) peptidase inhibitor, clade E, member 1): inferred by curator [TRRUST]; PMID 15098654, 29087512
- Mcm2 (minichromosome maintenance complex component 2): chromatin immunoprecipitation assay, inferred by curator [GTRD, TRRUST]; PMID 22538816, 29087512, 27924024
- Pou5f1 (POU domain, class 5, transcription factor 1): inferred by curator [TRRUST]; PMID 18653541, 29087512
- Serpina3k (serine (or cysteine) peptidase inhibitor, clade A, member 3K): inferred by curator [TRRUST]; PMID 22538816, 29087512
- Ltf (lactotransferrin): inferred by curator [TRRUST]; PMID 29087512, 10572182
- Runx2 (runt related transcription factor 2): inferred by curator [TRRUST]; PMID 29087512, 25205373
- Nos2 (nitric oxide synthase 2, inducible): chromatin immunoprecipitation assay, inferred by curator [GTRD, TRRUST]; PMID 15098654, 29087512, 27924024
- Vegfa (vascular endothelial growth factor A): chromatin immunoprecipitation assay, inferred by curator [GTRD, TRRUST]; PMID 15098654, 29087512, 27924024
- Tcl1 (T cell lymphoma breakpoint 1): chromatin immunoprecipitation assay, inferred by curator [GTRD, TRRUST]; PMID 29087512, 27924024, 18983969
- Nanos2 (nanos C2HC-type zinc finger 2): inferred by curator [TRRUST]; PMID 15098654, 29087512
- Egr1 (early growth response 1): inferred by curator [TRRUST]; PMID 15098654, 29087512
